Organism: Homo sapiens
Source: Enrichr library Orphanet Augmented 2021
Set type: genes associated with a disease
Resource: http://www.orphadata.org/

Genes (101):
ADGRL2 LGR4 ARHGAP12 CACHD1 SOX9 PTPRF FLRT3 ZNF112 CAMSAP2 AFF4 DAG1 TCAF1 FARP1 FNBP1L TEAD1 CASK APP LRIG3 EPB41L1 YAP1 DIP2C DLG3 MARK1 MTA3 DDR1
WASL PRKCI RAPH1 EGFR SNX7 SH3BP4 FAT1 BMPR1A RGMB SLC44A3 MYH10 PGAP1 ARHGAP35 FRAS1 SEPTIN10 TSPAN6 SMARCA1 MYO1B BCL9 SHROOM3 CNN3 NUAK1 PTPRK DYNC1H1 PALLD
EPB41L5 GOLM1 ZFYVE9 PTPN21 MAGI1 AGAP1 PFN2 DYNC1LI2 TBC1D16 MAP4K3 EXOC6B LAMB1 DDAH1 ARHGAP5 SH3D19 ZDHHC9 SHROOM2 LRP6 PTPRG ATP9A SPTAN1 AFDN SCARB2 DOCK1 BMPR2
MYO6 CTNND1 NECTIN3 KIAA1217 MAGI3 SGCB AMOTL2 LYPD6 NEO1 ENAH MYO5B USP9X FBXO21 TRIM2 WFS1 PTPN13 KIAA1671 MID1 DLG5 TJP1 RBFOX2 CPE NINL NCKAP1 DAB2IP
PARD3B

Set: X-linked intellectual disability, Najm type ORPHA:163937
